COMPOUND 25B [PMID: 22564207]
Homo sapiens, DGIdb

Targets (8):
- RPS6KA3 (ribosomal protein S6 kinase A3): inhibitor; GuideToPharmacology
- CHEK2 (checkpoint kinase 2): inhibitor; GuideToPharmacology
- FER (FER tyrosine kinase): inhibitor; GuideToPharmacology
- FES (FES proto-oncogene, tyrosine kinase): inhibitor; GuideToPharmacology
- ALK (ALK receptor tyrosine kinase): inhibitor; GuideToPharmacology
- RPS6KA6 (ribosomal protein S6 kinase A6): inhibitor; GuideToPharmacology
- NUAK1 (NUAK family kinase 1): inhibitor; GuideToPharmacology
- RPS6KA2 (ribosomal protein S6 kinase A2): inhibitor; GuideToPharmacology
